RSC-type complex
Candida parapsilosis CDC317, Gene Ontology annotations

A SWI/SNF-type complex that contains a bromodomain containing-protein, such as yeast Rsc1 or Rsc4 or mammalian PB1/BAF180. The RSC complex is generally recruited to RNA polymerase III promoters and is specifically recruited to RNA polymerase II promoters by transcriptional activators and repressors; it is also involved in non-homologous end joining.

Identifier: GO:0016586
Synonyms: PBAF complex; Polybromo- and BAF containing complex; SWI/SNF complex B
Parent terms: is a SWI/SNF superfamily-type complex
Aspect: cellular component
Evidence codes: IEA electronic annotation

Genes annotated directly (1):
- SNF2 (SWI/SNF catalytic subunit): part of, IEA
